# lipoid proteinosis

Organism: Homo sapiens
Source: Alliance of Genome Resources disease annotations
Evidence codes: IAGP association of genotype and phenotype

An autosomal recessive disorder characterized by glassy degenerative thickening (hyalinosis) of SKIN; MUCOSA; and certain VISCERA. This disorder is caused by mutation in the extracellular matrix protein 1 gene (ECM1). Clinical features include hoarseness and skin eruption due to widespread deposition of HYALIN.

Associated genes (1):
- ECM1 (extracellular matrix protein 1): implicated, IAGP PMID:11929856; IAGP

Identifier: DOID:14498
Synonyms: hyalinosis cutis et mucosae; lipid proteinosis; lipoidproteinosis; Lipoid Proteinosis of Urbach and Wiethe; lipoproteinosis; Urbach-Wiethe disease
Parent terms: is a lipid metabolism disorder; is a Genetic Skin Diseases; is a Hoarseness
